mooren's ulcer
Homo sapiens, Harmonizome dataset DISEASES Text-mining Gene-Disease Association Evidence Scores

Set type: disease
Association: gene-disease associations from automated text-mining of biomedical literature
Measurement: association by text-mining

Genes (20):
- DHX9 (DExH-box helicase 9)
- S100A12 (S100 calcium binding protein A12)
- PTGER3 (prostaglandin E receptor 3)
- PNN (pinin, desmosome associated protein)
- ACTA1 (actin alpha 1, skeletal muscle)
- HSPG2 (heparan sulfate proteoglycan 2)
- CD4 (CD4 molecule)
- PTGER4 (prostaglandin E receptor 4)
- PER2 (period circadian regulator 2)
- CD68 (CD68 molecule)
- EDA (ectodysplasin A)
- CD22 (CD22 molecule)
- C3 (complement C3)
- PER1 (period circadian regulator 1)
- CD34 (CD34 molecule)
- HLA-DRB1 (major histocompatibility complex, class II, DR beta 1)
- IFNA2 (interferon alpha 2)
- PLAU (plasminogen activator, urokinase)
- CSN1S1 (casein alpha s1)
- HSPA4 (heat shock protein family A (Hsp70) member 4)
